GO term: T-tubule
Species: Mus musculus
Database: Gene Ontology annotations
Description: Invagination of the plasma membrane of a muscle cell that extends inward from the cell surface around each myofibril. The ends of T-tubules make contact with the sarcoplasmic reticulum membrane.
Identifier: GO:0030315
Synonyms: transverse tubule
Parent terms: is a cellular anatomical structure; part of sarcolemma
Child terms with annotated genes: L-type voltage-gated calcium channel complex (11)
Aspect: cellular component
Evidence codes: IBA biological aspect of ancestor; IDA direct assay; IEA electronic annotation; ISO sequence orthology; ISS sequence or structural similarity; NAS non-traceable author statement; TAS traceable author statement

Genes annotated directly (37):
- Ank2 (ankyrin 2, brain): located in, IDA (part of heart) PMID:12571597; IDA (part of cardiac muscle cell; part of cardiac ventricle) PMID:16292983; IEA
- Atp1a1 (ATPase, Na+/K+ transporting, alpha 1 polypeptide): located in, IDA (part of cardiac muscle cell; part of cardiac ventricle) PMID:16292983; ISO; IEA
- Atp1a2 (ATPase, Na+/K+ transporting, alpha 2 polypeptide): located in, IDA (part of cardiac muscle cell; part of cardiac ventricle) PMID:16292983; ISO; IEA
- Atp1b1 (ATPase, Na+/K+ transporting, beta 1 polypeptide): located in, IEA; ISO
- Atp2b4 (ATPase, Ca++ transporting, plasma membrane 4): located in, IDA PMID:19287093; IEA; ISO
- Bin1 (bridging integrator 1): located in, IDA (part of cardiac muscle cell) PMID:24836577; ISS; IEA; ISO
- Cacna1c (calcium channel, voltage-dependent, L type, alpha 1C subunit): located in, TAS PMID:11784029; IDA PMID:22355118; IEA; ISO
- Cacna1s (calcium channel, voltage-dependent, L type, alpha 1S subunit): located in, IDA (part of cell of skeletal muscle; part of diaphragm) PMID:10444070; IDA PMID:15536090; IDA PMID:26078055; NAS PMID:27273705; 3 more
- Cacna2d1 (calcium channel, voltage-dependent, alpha2/delta subunit 1): located in, IDA PMID:15536090
- Cacnb1 (calcium channel, voltage-dependent, beta 1 subunit): located in, IDA PMID:26078055; NAS PMID:27273705; IDA PMID:8943043
- Cacng1 (calcium channel, voltage-dependent, gamma subunit 1): located in, NAS PMID:27273705; ISS
- Camk2d (calcium/calmodulin-dependent protein kinase II, delta): located in, IDA PMID:15652482
- Capn3 (calpain 3): located in, ISS; ISO
- Cav3 (caveolin 3): located in, IDA (part of cell of skeletal muscle; part of skeletal muscle tissue) PMID:16319126; IDA PMID:9008709; ISO; IEA
- Clcn1 (chloride channel, voltage-sensitive 1): located in, IEA
- Dysf (dysferlin): is active in, IBA | located in, IDA (part of cell of skeletal muscle; part of skeletal muscle tissue) PMID:16319126; IDA PMID:24302765; IDA PMID:24784578; IEA; 1 more
- Igf1r (insulin-like growth factor I receptor): located in, IDA (part of skeletal muscle tissue) PMID:23695157; ISO; IEA
- Kcnd2 (potassium voltage-gated channel, Shal-related family, member 2): located in, ISS; ISO
- Kcnj11 (potassium inwardly rectifying channel, subfamily J, member 11): located in, IDA (part of cardiac muscle cell) PMID:20610380; IDA (part of cardiac muscle cell; part of heart ventricle) PMID:20610380; ISO; IEA
- Kcnn2 (potassium intermediate/small conductance calcium-activated channel, subfamily N, member 2): located in, IDA (part of cardiac muscle cell) PMID:17110593
- Nos1 (nitric oxide synthase 1, neuronal): located in, IDA (part of cardiac muscle cell) PMID:19800018
- Nos1ap (nitric oxide synthase 1 (neuronal) adaptor protein): colocalizes with, IDA (part of cardiac muscle cell) PMID:24665357
- Ppp3cb (protein phosphatase 3, catalytic subunit, beta isoform): located in, IDA (part of cardiac muscle cell) PMID:19287093
- Rem1 (rad and gem related GTP binding protein 1): located in, IDA PMID:26078055
- Rrad (Ras-related associated with diabetes): located in, IDA PMID:26078055
- Rtn2 (reticulon 2 (Z-band associated protein)): located in, IDA (part of skeletal musculature) PMID:19720795; IEA
- Ryr1 (ryanodine receptor 1, skeletal muscle): located in, IDA PMID:15536090; IDA PMID:22355118; IDA (part of skeletal muscle tissue) PMID:23695157; IDA PMID:8943043
- Scn1a (sodium channel, voltage-gated, type I, alpha): located in, IDA (part of cardiac muscle cell; part of ventricle cardiac muscle) PMID:15746173
- Scn1b (sodium channel, voltage-gated, type I, beta): located in, IDA (part of cardiac muscle cell; part of ventricle cardiac muscle) PMID:15272007; IDA (part of cardiac muscle cell; part of atrium cardiac muscle) PMID:18178574
- Scn2a (sodium channel, voltage-gated, type II, alpha): located in, IDA (part of cardiac muscle cell; part of ventricle cardiac muscle) PMID:15746173
- Scn2b (sodium channel, voltage-gated, type II, beta): is active in, IDA PMID:27932425 | located in, IDA PMID:27932425
- Scn5a (sodium channel, voltage-gated, type V, alpha): located in, IDA (part of cardiac muscle cell; part of ventricle cardiac muscle) PMID:15746173; IDA (part of cardiac muscle cell; part of atrium cardiac muscle) PMID:18178574; IEA; ISO
- Slc8a1 (solute carrier family 8 (sodium/calcium exchanger), member 1): is active in, IBA | located in, IDA PMID:15652482; IDA (part of cardiac muscle cell; part of cardiac ventricle) PMID:16292983; IDA PMID:22355118; ISO
- Stac (src homology three (SH3) and cysteine rich domain): located in, IDA (part of flexor digitorum brevis) PMID:23818578
- Stac3 (SH3 and cysteine rich domain 3): located in, IEA
- Stbd1 (starch binding domain 1): located in, IEA; ISO
- Tmem151a (transmembrane protein 151A): located in, ISS

Genes annotated directly: located in, ISO; IEA (7):
Rdx Oprk1 Kcnj3 Slc2a4 Slc30a1 Slc9a1 Casq1

Genes annotated directly: located in, ISO (21):
Abcc9, Adra1a, Adra1b, Akap6, Akap7, Aqp4, Cdh2, Cltc, Dlg1, Ednra, Esr1, Ezr, Got2, Kcnj5, Msn, Oprm1, Prkar2a, Prkce, Sri, Tgfb3, Vdr

Genes annotated directly: located in, ISS; IEA; ISO (4):
Ank3, Fxyd1, Kcnj12, Kcnj2

Complexes and other annotated entities (1):
- Cav1 (caveolin 1, caveolae protein): located in, NAS PMID:27273705

Further genes annotated to more specific terms (7):
Cacna1d Cacnb2 Cacnb3 Cacng4 Cacng6 Cacng7 Cacng8
